Organism: Homo sapiens
Source: Harmonizome dataset GO Biological Process Annotations 2023
Set type: biological process
Association: gene-biological process associations from curated gene annotations
Measurement: association by literature curation

Genes (9):
ATRX, BLM, DDI1, DDI2, DDX11, NSMCE3, RTF2, SPIDR, TIMELESS

Gene list: cellular response to hydroxyurea
Any process that results in a change in state or activity of a cell (in terms of movement, secretion, enzyme production, gene expression, etc.) as a result of a hydroxyurea stimulus. (Gene Ontology, GO_0072711)
Link: http://amigo.geneontology.org/amigo/term/GO_0072711
